Hyperphagia
Homo sapiens, Rat Genome Database disease ontology annotations

Ingestion of a greater than optimal quantity of food.

Identifier: DOID:9002916
Synonyms: Overeating; Polyphagia; Polyphagias
Parent terms: is a Digestive Signs and Symptoms
Child terms with annotated genes: Bulimia (5); Obesity, Hyperphagia, and Developmental Delay (1)
Evidence codes: EXP inferred from experiment; IAGP association of genotype and phenotype; IMP mutant phenotype; ISO sequence orthology

Genes annotated directly (36):
- ADCY3 (adenylate cyclase 3): IAGP from ClinVar PMID:25741868
- ADNP (activity dependent neuroprotector homeobox): IAGP from ClinVar PMID:25741868
- AGRP (agouti related neuropeptide): ISO PMID:11179781
- ALMS1 (ALMS1 centrosome and basal body associated protein): IAGP from ClinVar PMID:17594715
- ASL (argininosuccinate lyase): ISO PMID:4062872
- ASS1 (argininosuccinate synthase 1): ISO PMID:4062872
- BRS3 (bombesin receptor subtype 3): ISO PMID:9367152
- CHD2 (chromodomain helicase DNA binding protein 2): IAGP from ClinVar PMID:25384982
- EHMT1 (euchromatic histone lysine methyltransferase 1): IAGP from ClinVar PMID:25741868
- GNB1 (G protein subunit beta 1): IAGP from ClinVar PMID:25741868
- H3-3B (H3.3 histone B): IAGP from ClinVar PMID:33268356
- HCRT (hypocretin neuropeptide precursor): EXP from CTD PMID:27071101; ISO PMID:12535169
- HIVEP2 (HIVEP zinc finger 2): IAGP from ClinVar PMID:28492532
- HNRNPK (heterogeneous nuclear ribonucleoprotein K): IAGP from ClinVar PMID:25741868
- HTR2A (5-hydroxytryptamine receptor 2A): ISO PMID:12392096
- IGF1 (insulin like growth factor 1): ISO PMID:17567960
- IGF1R (insulin like growth factor 1 receptor): ISO PMID:17567960
- IL18 (interleukin 18): ISO PMID:16732281
- IRF2BPL (interferon regulatory factor 2 binding protein like): IAGP from ClinVar PMID:25741868
- LEP (leptin): EXP from CTD PMID:12177191
- LEPR (leptin receptor): EXP from CTD PMID:15093691; ISO PMID:26537785; ISO PMID:9843879
- MAGEL2 (MAGE family member L2): IAGP from ClinVar PMID:25741868
- MAP2K1 (mitogen-activated protein kinase kinase 1): IAGP from ClinVar PMID:25741868
- MC4R (melanocortin 4 receptor): EXP from CTD PMID:23251400
- MYT1L (myelin transcription factor 1 like): IAGP from ClinVar PMID:25741868
- NALCN (sodium leak channel, non-selective): IAGP from ClinVar PMID:25683120
- NTRK2 (neurotrophic receptor tyrosine kinase 2): EXP from CTD PMID:15494731
- OPRD1 (opioid receptor delta 1): ISO PMID:9808678
- OPRK1 (opioid receptor kappa 1): ISO PMID:9808678
- OPRL1 (opioid related nociceptin receptor 1): ISO PMID:9669488; ISO PMID:9808678
- OPRM1 (opioid receptor mu 1): ISO PMID:21368037; ISO PMID:9808678
- OTC (ornithine transcarbamylase): ISO PMID:4062872
- PENK (proenkephalin): ISO PMID:20603139
- POMC (proopiomelanocortin): IAGP PMID:15189116
- UCP3 (uncoupling protein 3): IMP PMID:10935638
- VGF (VGF nerve growth factor inducible): EXP from CTD PMID:12177191

Genes annotated directly: IAGP from ClinVar (7):
ATP5F1B CIC KMT2D NRXN1 SETD2 SOS1 TRIO

Further genes annotated to more specific terms (4):
- CCK (cholecystokinin)
- COMT (catechol-O-methyltransferase)
- GHRL (ghrelin and obestatin prepropeptide)
- NEXMIF (neurite extension and migration factor)
